# malate-aspartate shuttle

Organism: Homo sapiens
Source: HumanCyc, ConsensusPathDB

Genes (5):
- GOT1 (glutamic-oxaloacetic transaminase 1)
- GOT1L1 (glutamic-oxaloacetic transaminase 1 like 1)
- GOT2 (glutamic-oxaloacetic transaminase 2)
- MDH1 (malate dehydrogenase 1)
- MDH2 (malate dehydrogenase 2)
